MP_ABNORMAL_DENDRITIC_THIN_SPINE_MORPHOLOGY
Mus musculus, MSigDB 2026.2.Mm, Mammalian Phenotype Ontology

any structural anomaly of the dendritic spines that have a long, thin neck and a small bulbous head

Exact source: MP:0020514

Members (9):
- Frmd5 (FERM domain containing 5)
- Ftsj1 (FtsJ RNA 2'-O-methyltransferase 1)
- Myt1l (myelin transcription factor 1-like)
- Nexmif (neurite extension and migration factor)
- Phf21b (PHD finger protein 21B)
- Rab10 (RAB10, member RAS oncogene family)
- Shank3 (SH3 and multiple ankyrin repeat domains 3)
- Smc3 (structural maintenance of chromosomes 3)
- Vrk2 (vaccinia related kinase 2)
